microRNA set: structural constituent of postsynaptic density (GO:0098919)
Species: Mus musculus
Database: miEAA, GO Annotations indirect mature

microRNAs (18):
- mmu-miR-190a-5p
- mmu-miR-9-5p
- mmu-miR-202-5p
- mmu-miR-3074-2-3p
- mmu-miR-329-3p
- mmu-miR-30e-5p
- mmu-miR-362-3p
- mmu-miR-425-5p
- mmu-miR-26a-5p
- mmu-miR-489-3p
- mmu-miR-1896
- mmu-miR-758-3p
- mmu-miR-451a
- mmu-miR-340-5p
- mmu-miR-297a-5p
- mmu-miR-384-3p
- mmu-miR-19b-3p
- mmu-miR-136-5p
